Phenotype: pattern antibody staining variant
Species: Caenorhabditis elegans
Database: WormBase phenotype annotations
Description: Any variation in the cellular or subcellular distribution of a gene product, as detected by antibody staining, compared to that observed in control animals.
Identifier: WBPhenotype:0002216
Parent terms: is a antibody staining variant

Genes whose perturbation gives this phenotype (8):
- lin-17 (Frizzled-4): (allele) WBPaper00024693
- lit-1 (Serine/threonine kinase NLK): (allele) WBPaper00003574
- mom-2 (Protein mom-2): (allele) WBPaper00003574
- mom-4 (Mitogen-activated protein kinase kinase kinase mom-4): (allele) WBPaper00003574; (allele) WBPaper00003656
- xnd-1 (X chromosome NonDisjunction factor): (allele) WBPaper00048566
- mom-1 (Protein-serine O-palmitoleoyltransferase porcupine): (allele) WBPaper00003574
- ifo-1 (Intermediate Filament Organize): (allele) WBPaper00040999
- lin-18 (Inactive tyrosine-protein kinase RYK): (allele) WBPaper00024693
